GO term: single-strand break-containing DNA binding
Species: Saccharomyces cerevisiae S288C
Database: Gene Ontology annotations
Description: Binding to damaged DNA containing single-strand breaks (SSBs).
Identifier: GO:1990165
Synonyms: single-strand break-containing damaged DNA binding; SSB-containing DNA binding
Parent terms: is a damaged DNA binding
Aspect: molecular function
Evidence codes: IBA biological aspect of ancestor; IDA direct assay

Genes annotated directly (2):
- HNT3 (DNA 5'-adenosine monophosphate hydrolase): enables, IBA
- RAD4 (Rad4p): enables, IDA PMID:27035942
